GO term: 3'-5' DNA helicase activity
Species: Sus scrofa
Database: Gene Ontology annotations
Description: Unwinding a DNA helix in the direction 5' to 3', driven by ATP hydrolysis.
Identifier: GO:0043138
Synonyms: 3' to 5' DNA helicase activity; ATP-dependent 3' to 5' DNA helicase activity; ATP-dependent 3'-5' DNA helicase activity
Parent terms: is a DNA helicase activity
Child terms with annotated genes: single-stranded 3'-5' DNA helicase activity (2)
Aspect: molecular function
Evidence codes: IBA biological aspect of ancestor; IEA electronic annotation

Genes annotated directly (2):
- MCM5 (minichromosome maintenance complex component 5): contributes to, IBA
- DHX9 (DExH-box helicase 9): enables, IBA; IEA

Genes annotated directly: enables, IEA (7):
HELQ, HFM1, MCM8, MCM9, NAV2, XRCC5, XRCC6

Genes annotated directly: enables, IEA; IBA (9):
FBH1, WRN, RECQL4, BLM, RECQL, FANCM, RECQL5, ASCC3, ERCC3
